CTD Gene-Chemical Interactions
Organism: Homo sapiens
Source: Harmonizome
Chemical-gene interactions curated from literature

disparlure: EPHX1
dexbrompheniramine: SLC22A2
  The (pharmacologically active) (S)-(+)-enantiomer of brompheniramine. A histamine H1 receptor antagonist, it is used (commonly as its maleate salt) for the symptomatic relief of allergic conditions, including rhinitis and conjunctivitis. (Chemical Entities of Biological Interest Ontology, CHEBI_59269)
pirprofen: UGT2B7
Oseltamivir: CES1, IL6
3',4'-dihydroxyflavone: ABCC1
2,7-dinitrofluorene: CYP1A1, CYP1A2
cyclosporin G: ACP5, TNFSF11
befloxatone: MAOA
Dimethindene: HRH1
hypotaurine: CDO1
  An aminosulfinic acid comprising ethylamine having the sulfo group at the 2-position. (Chemical Entities of Biological Interest Ontology, CHEBI_16668)
4-tolyl isocyanate: IL2, IL4
  A member of the class of isocyanates comprising a benzene core with isocyanato- and methyl substituents para to each other. (Chemical Entities of Biological Interest Ontology, CHEBI_53732)
diphenidol: SLC22A2
1,24,25-trihydroxyvitamin D3: VDR
Cysteinyldopa: OCA2
  A catecholamine that has formula C12H16N2O6S. (Chemical Entities of Biological Interest Ontology, CHEBI_81392)
RS 100329: ADRA1A
2,3-dichlorodibenzo-4-dioxin: AHR
methanethiosulfonate: ACHE, CLDN2
Theobromine: CYP1A2, CYP2E1
fusarielin A: ESR1
naltrindole: MME, OPRD1
  An isoquinoline that has formula C26H26N2O3. (Chemical Entities of Biological Interest Ontology, CHEBI_81528)
Etilefrine: SLC22A1, SLC22A2, SLC22A3
2-methylphenanthrene: AHR, AR, TP53
etiracetam: ABCB1, ABCC1, ABCC2, CAT, CHRM2
EMD 392949: NR1I2
rhodostomin: BAX, CASP3
cloricromen: ICAM1, NOS3, TNF, VEGFA
sym-trinitrobenzene: IL12B
thiaton: MPO, NOS2
Phenethylamines: DRD1, DRD2, DRD3, DRD5
dofetilide: FKBP1B, KCNH2, NCF2, PRKCE
